Organism: Mus musculus
Source: miEAA, miRTarBase mature

microRNAs (1):
- mmu-miR-425-5p

microRNA set: Ophn1
